Organism: Candida parapsilosis CDC317
Source: Gene Ontology annotations
Aspect: molecular function
Evidence codes: IEA electronic annotation

Genes annotated directly (2):
- CPAR2_601790 (NADHX dehydratase): enables, IEA
- ILV3 (dihydroxy-acid dehydratase): enables, IEA

Further genes annotated to more specific terms (9):
- CPAR2_807860 (uncharacterized protein)
- PHHB (4a-hydroxytetrahydrobiopterin dehydratase)
- CPAR2_400420 (uncharacterized protein)
- ACO2 (aconitate hydratase)
- CPAR2_207000 (uncharacterized protein)
- FUM12 (Fum12p)
- CPAR2_400560 (uncharacterized protein)
- FAS1 (tetrafunctional fatty acid synthase subunit)
- LYS4 (homoaconitate hydratase)

GO term: hydro-lyase activity
Catalysis of the cleavage of a carbon-oxygen bond by elimination of water.
Identifier: GO:0016836
Parent terms: is a carbon-oxygen lyase activity
Child terms with annotated genes: aconitate hydratase activity (1); fumarate hydratase activity (1); homoaconitate hydratase activity (1); phosphopyruvate hydratase activity (1); pseudouridylate synthase activity (1); 4-alpha-hydroxytetrahydrobiopterin dehydratase activity (1); (3R)-hydroxyacyl-[acyl-carrier-protein] dehydratase activity (1); glyoxalase III activity (2)
